Panel: Ataxia (part 1 of 2)
Species: Homo sapiens
Database: PanelApp Australia gene panels (green: diagnostic grade; amber: borderline; red: low evidence)
Description: This panel contains genes that cause conditions where ataxia is a prominent feature of the phenotype. This is a consensus panel used and maintained by RMH and VCGS.
Parent terms: is a Neurology and neurodevelopmental disorders

Genes on the panel (412):
- UCHL1 (ubiquitin C-terminal hydrolase L1): green, (both monoallelic and biallelic; Spastic paraplegia 79, autosomal recessive, MIM#615491; Neurodegenerative disease, MONDO:0005559, UCHL1-related) PMID:28007905 PMID:23359680
- TUBB4A: green, (monoallelic; Leukodystrophy, hypomyelinating, 6, 612438; Dystonia 4, 128101, Hypomyelinating leukodystrophy 6, 612438)
- CAPRIN1: green, (monoallelic; Childhood Dementia; Myoclonus-Ataxia) PMID:39878554
- ANO10: green, (biallelic; Spinocerebellar ataxia, autosomal recessive 10 MIM#613728)
- NUBPL: green, (biallelic; Mitochondrial complex I deficiency, nuclear type 21, OMIM # 618242) PMID:23553477 PMID:32518176
- LYST: green, (biallelic; Chediak-Higashi syndrome, MONDO:0008963) PMID:34483340 PMID:28193763
- MT-TH: green, (mitochondrial; Mitochondrial disease (MONDO:0044970), MT-TH-related) PMID:12682337 PMID:14967777
- GRN: green, (biallelic; neuronal ceroid lipofuscinosis 11, MONDO:0013866) PMID:39812704 PMID:39394881
- SEPSECS: red, (biallelic; Pontocerebellar hypoplasia type 2D, 613811; cerebellar ataxia and cognitive impairment) PMID:29464431
- GAN: green, (biallelic; giant axonal neuropathy 1, MONDO:0009749) PMID:39602023 PMID:38011432
- MT-TC: amber, (mitochondrial; Mitochondrial disease (MONDO:0044970), MT-TC-related) PMID:8829635 PMID:9185178
- WDR81: green, (biallelic; Congenital hydrocephalus 3 with brain anomalies, 617967; Cerebellar ataxia, mental retardation, and dysequilibrium syndrome 2, 610185) PMID:21885617 PMID:28556411
- SIL1: green, (biallelic; Marinesco-Sjogren syndrome, 248800)
- UBA5: amber, (biallelic; ?Autosomal recessive spinocerebellar ataxia 24, 617133; Early infantile epileptic encephalopathy 44, 617132) PMID:26872069 PMID:29902590
- HSD17B4: green, (biallelic; Perrault syndrome 1, MONDO:0009300; d-bifunctional protein deficiency, MONDO:0009855) PMID:42231982 PMID:41367148
- CPLANE1: green, (biallelic; Joubert syndrome 17, MIM#	614615)
- MT-TW: green, (mitochondrial; Mitochondrial disease (MONDO:0044970), MT-TW-related) PMID:7695240 PMID:9266739
- CCDC28B: red, (other; {Bardet-Biedl syndrome 1, modifier of}, 209900)
- PITRM1: green, (biallelic; Spinocerebellar ataxia-30 (SCAR30), MIM#619405; intellectual disability) PMID:26697887 PMID:29764912
- VPS41: green, (biallelic; Spinocerebellar ataxia-29 (SCAR29), MIM#619389; Progressive neurodevelopmental disorder with ataxia, hypotonia, dystonia, intellectual disability and speech del) PMID:32808683 PMID:33764426
- PNPLA6: green, (biallelic; Boucher-Neuhauser syndrome MIM#215470; Laurence-Moon syndrome MIM#245800)
- SLC2A1 (solute carrier family 2 member 1): green, (both monoallelic and biallelic; dystonia 9; GLUT1 deficiency syndrome 2, 612126)
- LRSAM1: green, (monoallelic; Charcot-Marie-Tooth disease axonal type 2P, MONDO:0013753) PMID:30996334
- MT-CYB: green, (mitochondrial; mitochondrial respiratory chain complex deficiency, MONDO:0000066, MT-CYB-related) PMID:39858655 PMID:34804306
- CP: green, (biallelic; Aceruloplasminemia, 604290; Cerebellar ataxia, 604290) PMID:20301666
- SLC44A1: green, (biallelic; Childhood-onset neurodegeneration; progressive ataxia tremor cognitive decline dysphagia optic atrophy dysarthria) PMID:31855247
- EEF2: red, (monoallelic; ?Spinocerebellar ataxia 26) PMID:15732118 PMID:23001565
- CACNA2D2: green, (biallelic; Cerebellar atrophy with seizures and variable developmental delay MIM#618501) PMID:23339110 PMID:24358150
- SYNE1: green, (biallelic; Spinocerebellar ataxia, autosomal recessive 8, MIM#	610743) PMID:23325900 PMID:27086870
- TTI1: green, (biallelic; Neurodevelopmental disorder with microcephaly and movement abnormalities, MIM# 620445) PMID:26539891 PMID:30315573
- SUFU: green, (monoallelic; Joubert syndrome 32, MIM#617757; Neurodevelopmental disorder, MONDO:0700092, SUFU-related) PMID:33024317
- CC2D2A: green, (biallelic; Joubert syndrome 9, MIM#612285) PMID:18387594 PMID:18950740
- CA8: green, (biallelic; Cerebellar ataxia and mental retardation with or without quadrupedal locomotion 3; Cerebellar ataxia and mental retardation with or without quadrupedal locomoti) PMID:21937992 PMID:19461874
- KCNA1: green, (monoallelic; EPISODIC ATAXIA, TYPE 1; myokymia with periodic ataxia) PMID:11026449
- ATP1A2: red, (monoallelic; Alternating hemiplegia of childhood 1, 104290; Familial hemiplegic migraine 2, 602481)
- B4GALNT1: green, (biallelic; hereditary spastic paraplegia 26, MONDO:0012213) PMID:40171946 PMID:39145292
- PAK1: green, (monoallelic; intellectual developmental disorder with macrocephaly, seizures, and speech delay, MONDO:0032568) PMID:30290153
- FRMD5: green, (monoallelic; Neurodevelopmental disorder with eye movement abnormalities and ataxia, MIM# 620094) PMID:36206744
- CWF19L1: green, (biallelic; Spinocerebellar ataxia, autosomal recessive 17, 616127; Autosomal recessive spinocerebellar ataxia type 17, 616127)
- TPR: red, (biallelic; Intellectual developmental disorder, autosomal recessive 79, MIM# 620393) PMID:34494102
- GLS: green, (biallelic; glutaminase deficiency, MONDO:0600001) PMID:38877099 PMID:38260514
- ERCC4: green, (biallelic; Cerebellar ataxia; Xeroderma pigmentosum, group F, MIM#	278760) PMID:29403087 PMID:28431612
- LARS2: green, (biallelic; Perrault syndrome 4; Hydrops, lactic acidosis, and sideroblastic anemia, MIM# 617021) PMID:29205794 PMID:32423379
- AHI1: green, (biallelic; Joubert syndrome 3) PMID:25616960
- GRID2 (glutamate ionotropic receptor delta type subunit 2): green, (biallelic; Spinocerebellar ataxia, autosomal recessive 18, 616204)
- DNMT1: green, (monoallelic; Hereditary sensory neuropathy-deafness-dementia syndrome, MONDO:0013584)
- PTRH2: green, (biallelic; Infantile multi-system neurologic, endocrine, and pancreatic disease, 616263) PMID:25558065 PMID:25574476
- SLC1A3: green, (monoallelic; Episodic ataxia, type 6; Episodic ataxia type 6, 612656)
- COQ4: green, (biallelic; Coenzyme Q10 deficiency, primary, 7, MIM# 616276; Childhood-onset ataxia) PMID:30225196 PMID:33704555
- CSNK2B: green, (monoallelic; Poirier-Bienvenu neurodevelopmental syndrome , MIM#618732)
- HEXA: green, (biallelic; GM2-gangliosidosis, several forms, 272800; Tay-Sachs disease, 272800)
- MTPAP (mitochondrial poly(A) polymerase): amber, (biallelic; ?Ataxia, spastic, 4,; Autosomal recessive spastic ataxia 4, 613672) PMID:20970105 PMID:26319014
- CYP27A1: green, (biallelic; Cerebrotendinous xanthomatosis, 213700)
- EIF2B1: green, (biallelic; Leukoencephalopathy with vanishing white matter MIM#603896)
- TSEN54: red, (monoallelic; adult-onset cerebellar ataxia) PMID:24938831
- NPC1 (NPC intracellular cholesterol transporter 1): green, (biallelic; Niemann-Pick disease type C1, 257220; Niemann-Pick disease types C1 and D (#257220)) PMID:10480349 PMID:17003072
- MSTO1: green, (both monoallelic and biallelic; Myopathy, mitochondrial, and ataxia MIM#617675)
- VWA3B: green, (biallelic; Spinocerebellar ataxia, autosomal recessive 22 MIM#616948) PMID:26157035
- L2HGDH: green, (biallelic; L-2-hydroxyglutaric aciduria, MONDO:0009370) PMID:42205672 PMID:40870031
- BBS2: red, (biallelic; Bardet-Biedl syndrome 2, 615981) PMID:15637713
- MMACHC: green, (biallelic; Methylmalonic aciduria and homocystinuria cblC type, 277400; Methylmalonic aciduria and homocystinuria, cblC type, 277400)
- TGM6: red, (monoallelic; Spinocerebellar ataxia 35, 613908; Spinocerebellar ataxia 35) PMID:25253745 PMID:21106500
- PRDX3: green, (biallelic; Cerebellar ataxia MONDO:0000437, PRDX3-related) PMID:33889951
- TTBK2: green, (monoallelic; Spinocerebellar ataxia 11, 604432; Spinocerebellar ataxia 11)
- ALDH5A1: green, (biallelic; Succinic semialdehyde dehydrogenase deficiency, MIM# 271980) PMID:14635103
- ZNF592: red, (biallelic; Spinocerebellar ataxia, autosomal recessive 5; Galloway-Mowat Syndrome 1, 251300) PMID:20531441 PMID:26123727
- BRAT1: green, (biallelic; Neurodevelopmental disorder with cerebellar atrophy and with or without seizures, MIM#618056) PMID:26483087 PMID:26494257
- ESRRG: green, (monoallelic; Movement disorder, congenital nonprogressive, with ataxia and eye movement abnormalities, MIM# 621639) PMID:41265451
- KARS1: green, (biallelic; leukoencephalopathy, progressive, infantile-onset, with or without deafness, MONDO:0030893) PMID:34172899 PMID:31192300
- NKX6-2: green, (biallelic; Autosomal recessive spastic ataxia 8 with hypomyelinating leukodystrophy, 617560; Spastic ataxia 8, autosomal recessive, with hypomyelinating leukodystrophy 617)
- CYP2U1: red, (biallelic; Spastic paraplegia 56, autosomal recessive, 615030)
- RNF170 (ring finger protein 170): green, (monoallelic; Ataxia, sensory, 1, autosomal dominant, MIM# 608984) PMID:32943585 PMID:21115467
- OGDH: amber, (monoallelic; Hereditary ataxia MONDO:0100309) PMID:42266417
- PTPMT1: green, (biallelic; Neurodevelopmental disorder with ataxia and brain abnormalities MONDO:0978300) PMID:39279645
- ATG7: green, (biallelic; Spinocerebellar ataxia, SCAR31, MIM#619422) PMID:34161705
- ELOVL1: red, (monoallelic; Ichthyotic keratoderma, spasticity, hypomyelination, and dysmorphic facies, 618527)
- EIF2AK2: green, (monoallelic; leukoencephalopathy, developmental delay, and episodic neurologic regression syndrome, MONDO:0030035) PMID:37284702 PMID:32197074
- NEU1: green, (biallelic; sialidosis type 1, MONDO:0019346) PMID:39482827 PMID:38600684
- GBA1: green, (biallelic; Gaucher disease type III, MONDO:0009267) PMID:28736718 PMID:28736718
- CAMTA1: green, (monoallelic; Cerebellarataxia, nonprogressive, with mental retardation, 614756; Cerebellar ataxia with mental retardation, 614756) PMID:32157189 PMID:22693284
- TUBA4A (tubulin alpha 4a): green, (monoallelic; Spastic ataxia 11, autosomal dominant, MIM# 621226) PMID:38884572 PMID:37418012
- RORA: green, (monoallelic; Intellectual developmental disorder with or without epilepsy or cerebellar ataxia, 618060) PMID:29656859
- ELOVL4: green, (monoallelic; Spinocerebellar ataxia 34 133190; Spinocerebellar ataxia 34, 133190)
- OFD1: green, (biallelic; Joubert syndrome 10)
- PDYN: green, (monoallelic; Spinocerebellar ataxia 23; Spinocerebellar ataxia 23, 610245)
- CYP7B1: green, (biallelic; hereditary spastic paraplegia 5A, MONDO:0010047) PMID:40782215 PMID:29126212
- CLPP: green, (biallelic; Perrault syndrome 3, MIM# 614129) PMID:25254289
- ATP13A2: green, (biallelic; Kufor-Rakeb syndrome MIM#606693) PMID:21362476 PMID:21696388
- LMNB1: green, (monoallelic; Leukodystrophy, adult-onset, autosomal dominant MIM#169500) PMID:31695592
- ABCD1: green, (x-linked; Adrenoleukodystrophy MIM# 300100, XLR)
- ARMC9: red, (biallelic; Joubert syndrome 30, MIM#617622)
- ABHD12: green, (biallelic; Polyneuropathy, hearing loss, ataxia, retinitis pigmentosa, and cataract MIM#612674)
- TCTN1 (tectonic family member 1): green, (biallelic; Joubert syndrome 13, MIM#	614173) PMID:31302911 PMID:28631893
- ADGRG1: green, (biallelic; Polymicrogyria, Frontoparietal, 606854; Polymicrogyria, perisylvian type, 615752)
- HARS1: amber, (biallelic; multisystem ataxic syndrome) PMID:32333447
- DNAJC19: green, (biallelic; 3-methylglutaconic aciduria, type V 610198; dilated cardiomyopathy with ataxia (DCMA) syndrome)
- PRICKLE1 (prickle planar cell polarity protein 1): red, (biallelic; Progressive myoclonic epilepsy 1B, 612437; Progressive Myoclonus Epilepsy with Ataxia) PMID:20301774
- IRF2BPL (interferon regulatory factor 2 binding protein like): green, (monoallelic; Neurodevelopmental disorder with regression, abnormal movement, loss of speech and seizures, 618088) PMID:30057031
- ACBD5 (acyl-CoA binding domain containing 5): amber, (biallelic; Leukodystrophy; syndromic cleft palate) PMID:27799409 PMID:23105016
- TSFM: green, (biallelic; Combined oxidative phosphorylation deficiency 3)
- PRRT2: green, (both monoallelic and biallelic; PRRT2-associated paroxysmal movement disorder MONDO:0100556) PMID:26598494 PMID:31193310
- IFRD1: red, (monoallelic; Hereditary spastic paraplegia MONDO:0019064, IFRD1-related) PMID:29362493 PMID:28601596
- FA2H: green, (biallelic; Spastic paraplegia 35, autosomal recessive	MIM#612319) PMID:31135052
- OPA3: green, (biallelic; 3-methylglutaconic aciduria, type III, 258501; Optic atrophy 3 with cataract, 165300)
- XRCC1: green, (biallelic; Spinocerebellar ataxia, autosomal recessive 26 MIM#617633) PMID:28002403 PMID:29472272
- AAAS: green, (biallelic; Achalasia-addisonianism-alacrimia syndrome MIM#231550)
- PDE1B: green, (biallelic; Complex neurodevelopmental disorder with motor features, MONDO:0100516, PDE1B-related) PMID:40492975
- TDP2: green, (biallelic; Spinocerebellar ataxia, autosomal recessive 23) PMID:31410782 PMID:30109272
- SACS: green, (biallelic; Spastic ataxia, Charlevoix-Saguenay type MIM#270550)
- GSS (glutathione synthetase): green, (biallelic; Gluthathione synthetase deficiency, MIM# 266130) PMID:15717202
- APTX: green, (biallelic; Ataxia, early-onset, with oculomotor apraxia and hypoalbuminaemia MIM#208920) PMID:30986824 PMID:26256098
- POLR2A: green, (monoallelic; neurodevelopmental disorder with hypotonia and variable intellectual and behavioral abnormalities, MONDO:0032829) PMID:33665635
- SLC25A46: green, (biallelic; Hereditary motor and sensory neuropathy type VIB, MIM#616505; Pontocerebellar hypoplasia, type 1E, MIM# 619303) PMID:30178502 PMID:26168012
- ACO2: green, (biallelic; Infantile cerebellar-retinal degeneration, MIM#614559)
- LAMA1: green, (biallelic; Poretti-Boltshauser syndrome; Cerebellar ataxia, intellectual disability, oculomotor apraxia, cerebellar cysts syndrome) PMID:26932191 PMID:25105227
- SNX14: green, (biallelic; Autosomal recessive spinocerebellar ataxia 20, 616354; Autosomal recessive spinocerebellar ataxia (#616354))
- NPHP1: green, (biallelic; Joubert syndrome 4)
- EXOSC5: green, (biallelic; Cerebellar ataxia, brain abnormalities, and cardiac conduction defects, MIM# 619576; Short stature) PMID:32504085 PMID:29302074
- MPZ: green, (monoallelic; Charcot-Marie-Tooth disease type 1B, MONDO:0007307) PMID:33960567
- CHMP1A: red, (biallelic; Pontocerebellar hypoplasia, type 8, 614961)
- THG1L: amber, (biallelic; Spinocerebellar ataxia, autosomal recessive 28, MIM# 618800) PMID:27307223 PMID:30214071
- ATP2B2: green, (monoallelic; Neurodevelopmental Disorder, MONDO:0700092, ATP2B2-related)
- BBS7: red, (biallelic; Bardet-Biedl syndrome 7, 615984)
- PDHA1 (pyruvate dehydrogenase E1 subunit alpha 1): green, (x-linked; pyruvate dehydrogenase E1-alpha deficiency, MONDO:0010717) PMID:41760389 PMID:35132535
- TINF2: green, (monoallelic; Autosomal dominant dyskeratosis congenita 3, 613990; Revesz syndrome, 268130) PMID:18252230 PMID:21477109
- RAB3A: green, (monoallelic; Spinocerebellar ataxia 52, MIM# 621535) PMID:40166812
- MTCL1: green, (biallelic; slowly progressive cerebellar ataxia, mild intellectual disability, seizures in childhood and episodic pain in the lower limbs) PMID:30548255 PMID:28283581
- ACOX1: amber, (monoallelic; Mitchell syndrome, MONDO:0030073) PMID:38923841 PMID:37846133
- CD99L2: green, (x-linked; Neurodevelopmental disorder, MONDO:0700092; CD99L2-related) PMID:41690933
- WDR73: green, (biallelic; Galloway Mowat syndrome, when patients are ambulant ataxia is a recognisednfeature; Galloway-Mowat Syndrome 1, 251300)
- ITM2B: green, (monoallelic; Cerebellar ataxia, cataract, deafness, and dementia or psychosis; Danish familial dementia) PMID:10391242 PMID:10781099
- ASL: amber, (biallelic; argininosuccinic aciduria, MONDO:0008815) PMID:38044746
- FDXR: green, (biallelic; Neurodevelopmental disorder with mitochondrial abnormalities, optic atrophy, and developmental regression, MIM# 620887) PMID:30250212 PMID:28965846
- KCNN2: green, (monoallelic; Neurodevelopmental disorder with or without variable movement or behavioural abnormalities, MIM#619725) PMID:33242881
- KIAA0586: green, (biallelic; Joubert syndrome 23, MONDO:0014664) PMID:40448720 PMID:39898050
- MICU1: green, (biallelic; proximal myopathy with extrapyramidal signs, MONDO:0014300) PMID:40434710 PMID:38380193
- ARL6: red, (biallelic; Bardet-Biedl syndrome 3, 600151)
- MT-ND4: green, (mitochondrial; Mitochondrial disease (MONDO:0044970), MT-ND4-related) PMID:12707444 PMID:16120329
- MVK: green, (biallelic; Mevalonic aciduria 610377) PMID:12563048 PMID:10401001
- BBS9: red, (biallelic; Bardet-Biedl syndrome 9, 615986)
- NGLY1 (N-glycanase 1): red, (biallelic; congenital disorder of deglycosylation 1, MONDO:0800044) PMID:38070824 PMID:32395402
- NAXE: green, (biallelic; encephalopathy, progressive, early-onset, with brain edema and/or leukoencephalopathy, 1, MONDO:0020781) PMID:38419707 PMID:37274027
- EIF2B4: green, (biallelic; Leukoencephalopathy with vanishing white matter MIM#603896)
- ITPR1: green, (monoallelic; Spinocerebellar ataxia 15 MIM#606658; Spinocerebellar ataxia 29, congenital nonprogressive MIM#117360)
- MORC2: green, (monoallelic; Axonal type CMT disease type 2Z, 616688; Cerebellar ataxia) PMID:28402445
- TMEM106B: green, (monoallelic; Hypomyelinating leukodystrophy 16, 617964) PMID:29186371 PMID:29444210
- SCYL1: green, (biallelic; Spinocerebellar ataxia, autosomal recessive 21, 616719; Early-onset ataxia (<1 year) with recurrent episodes of liver failure, sensory-motor axonal neuropathy, ) PMID:29419818 PMID:17571074
- CTNNB1: green, (monoallelic; CTNNB1-related neurodevelopmental disorder and/or vitreoretinopathy, MONDO:0100571) PMID:39935833 PMID:35880249
- NPC2: green, (biallelic; Niemann-Pick disease type C2, 607625; Niemann-Pick disease type C2 (#607625))
- PUM1: green, (monoallelic; Spinocerebellar ataxia 47, 617931)
- RUBCN: green, (biallelic; Spinocerebellar ataxia, autosomal recessive 15, MIM#615705) PMID:20826435 PMID:23728897
- SVBP: green, (biallelic; Neurodevelopmental disorder with ataxia, hypotonia, and microcephaly, 618569) PMID:31363758 PMID:30607023
- MAG: green, (biallelic; Spastic paraplegia 75, autosomal recessive, MIM#	616680; Cerebellar ataxia) PMID:32629324 PMID:32340215
- GSN: red, (monoallelic; Spastic ataxia, MONDO:0017845, GSN-related)
- VLDLR: green, (biallelic; Cerebellar ataxia, mental retardation and dysequilibirum syndrome 1, 224050; Cerebellar hypoplasia and mental retardation with or without quadrupedal locomotion)
- PMPCA: green, (biallelic; Spinocerebellar ataxia, autosomal recessive 2, MIM# 213200) PMID:25808372 PMID:26657514
- BBS12: red, (biallelic; Bardet-Biedl syndrome 12, 615989)
- ATP8A2: green, (biallelic; Cerebellar ataxia, mental retardation, and dysequilibrium syndrome 4, MIM#615268) PMID:22892528 PMID:31612321
- GDAP2: green, (biallelic; Autosomal recessive spinocerebellar ataxia)
- BBS1: green, (biallelic; Bardet-Biedl syndrome 1, 209900) PMID:15637713
- BBS5: red, (biallelic; Bardet-Biedl syndrome 5, 615983) PMID:15637713
- CLN8: green, (biallelic; neuronal ceroid lipofuscinosis 8, MONDO:0010830) PMID:36011304 PMID:31982899
- PCYT2: red, (biallelic; global developmental delay; regression) PMID:31637422
- UBTF: green, (monoallelic; Neurodegeneration, childhood-onset, with brain atrophy, MIM# 617672; MONDO:0044701) PMID:29300972
- COASY: green, (biallelic; neurodegeneration with brain iron accumulation 6, MONDO:0014290) PMID:38750253 PMID:36877387
- ATM: green, (biallelic; Ataxia-telangiectasia MIM#208900)
- DAGLA: green, (monoallelic; Neuroocular syndrome 2, paroxysmal type, MIM# 168885) PMID:35737950
- TRPC3 (transient receptor potential cation channel subfamily C member 3): amber, (monoallelic) PMID:25477146 PMID:26112884
- SCN8A: green, (monoallelic; Epileptic encephalopathy 13, 614558; Cognitive impairment with or without cerebellar ataxia, 614306) PMID:31904124 PMID:31887642
- PRKCG: amber, (monoallelic; Spinocerebellar ataxia 14, MIM# 605361) PMID:34292398
- CACNB4: red, (monoallelic; Episodic ataxia type 5, 613855) PMID:10762541 PMID:27003325
- CACNA1G: green, (monoallelic; Spinocerebellar ataxia 42, early-onset, severe, with neurodevelopmental deficits MIM#618087)
- TTC19 (tetratricopeptide repeat domain 19): green, (biallelic; Mitochondrial complex III deficiency nuclear type II, 615157; Mitochondrial complex III deficiency, nuclear type 2, 615157)
- GEMIN5: green, (biallelic; Neurodevelopmental disorder with cerebellar atrophy and motor dysfunction, OMIM # 619333) PMID:34569062 PMID:33963192
- PHYH: green, (biallelic; Refsum disease, MIM#	266500)
- KCNC3: green, (monoallelic; Spinocerebellar ataxia 13 MIM#605259)
- ELFN1 (extracellular leucine rich repeat and fibronectin type III domain containing 1): green, (biallelic; Dursun-Ozgul neurodevelopmental syndrome, MIM# 621344)
- MT-TS2: green, (mitochondrial; Mitochondrial disease (MONDO:0044970), MT-TS2-related) PMID:9792552 PMID:10090882
- PNKP (polynucleotide kinase 3'-phosphatase): green, (biallelic; Microcephaly, seizures and developmental delay, 613402; Ataxia-oculomotor apraxia 4, 616267) PMID:31436889 PMID:31707899
- NKX2-1: green, (monoallelic; Choreoathetosis, hypothyroidism, and neonatal respiratory distress 610978; Choreoathetosis, hypothyroidism and neonatal respiratory distress, 610978) PMID:10931427 PMID:27066577
- FLVCR1: green, (biallelic; Ataxia, posterior column, with retinitis pigmentosa MIM#609033)
- COA7: green, (biallelic; Spinocerebellar ataxia, autosomal recessive, with axonal neuropathy 3 MIM#618387)
- SDHA (succinate dehydrogenase complex flavoprotein subunit A): amber, (monoallelic; Neurodegeneration with ataxia and late-onset optic atrophy, MIM# 619259) PMID:10976639 PMID:27683074
- COQ5: green, (biallelic; Coenzyme Q10 deficiency, primary, 9 MIM#619028) PMID:29044765 PMID:37599337
- ATP6V0A1: green, (both monoallelic and biallelic; Developmental and epileptic encephalopathy 104 MIM#619970; Neurodevelopmental disorder with epilepsy and brain atrophy MIM#619971)
- CAD: green, (biallelic; Epileptic encephalopathy, early infantile, 50; OMIM # 616457)
- ZFYVE26 (zinc finger FYVE-type containing 26): amber, (biallelic; Autosomal recessive spastic paraplegia 15, 270700) PMID:24367272 PMID:18394578
- GABRB2: green, (monoallelic; complex neurodevelopmental disorder, MONDO:0100038) PMID:33325057 PMID:29100083
- GJC2: green, (biallelic; Hypomyelinating leukodystrophy 2, 608804; Leukodystrophy, hypomyelinating, 2)
- MYORG: green, (biallelic; basal ganglia calcification, idiopathic, 7, autosomal recessive, MONDO:0032673) PMID:39180105 PMID:32451491
- STUB1: green, (biallelic; Spinocerebellar ataxia, autosomal recessive 16, MIM#	615768) PMID:25258038 PMID:24742043
- NALCN: red, (monoallelic; congenital contractures of the limbs and face, hypotonia, and developmental delay, MONDO:0014556) PMID:41153398 PMID:37469362
- DYRK1A: green, (monoallelic; DYRK1A-related intellectual disability syndrome, MONDO:0013578) PMID:40206408 PMID:25944381
- ANK3: green, (biallelic; Neurodevelopmental disorder, MONDO:0700092) PMID:40879451 PMID:36777705
- ATG12: amber, (biallelic; ATG12-related neurodevelopmental disorder, MONDO:0700092) PMID:41895291
- DAB1: red, (biallelic; Neurodevelopmental disorder, MONDO:0700092, DAB1-related)
- RNF216: green, (biallelic; Cerebellar ataxia and hypogonadotropic hypogonadism MIM#212840)
- MT-CO1: green, (mitochondrial; Mitochondrial respiratory chain complex deficiency, MONDO:0000066, MT-CO1-related) PMID:30743023 PMID:39460813
- DARS2 (aspartyl-tRNA synthetase 2, mitochondrial): green, (biallelic; Leukoencephalopathy with brain stem and spinal cord involvement and lactate elevation; Leukoencephalopathy with brain stem and spinal cord involvement and lacta)
- RARS2: red, (biallelic; Pontocerebellar hypoplasia, type 6, 611523; early onset cerebellar ataxia) PMID:31429931 PMID:17847012
- SLC13A3: green, (biallelic; Leukoencephalopathy, acute reversible, with increased urinary alpha-ketoglutarate (MIM# 618384))
- PLA2G6: green, (biallelic; Autosomal recessive Parkinson disease 14, 612953; Parkinson disease 14 (#612953))
- SYT14: red, (biallelic; ?Spinocerebellarataxia,autosomalrecessive11,614229) PMID:21835308
- JAM2 (junctional adhesion molecule 2): green, (biallelic; basal ganglia calcification, idiopathic, 8, autosomal recessive, MONDO:0032938) PMID:32142645
